autosomal dominant intellectual developmental disorder 58
Homo sapiens, Rat Genome Database disease ontology annotations

An autosomal dominant intellectual developmental disorder that has material basis in heterozygous mutation in the SET gene on chromosome 9q34.

Identifier: DOID:0061032
Synonyms: Autosomal Dominant Mental Retardation 58; INTELLECTUAL DISABILITY, AUTOSOMAL DOMINANT 58; MRD58
Parent terms: is a autosomal dominant intellectual developmental disorder
Evidence codes: IAGP association of genotype and phenotype

Genes annotated directly (1):
- SET (SET nuclear proto-oncogene): IAGP from ClinVar; IAGP from OMIM; IAGP from ClinVar PMID:25356899; 1 more
